Organism: Homo sapiens
Source: miEAA, miRPathDB Reactome mature

microRNAs (15):
- hsa-let-7a-5p
- hsa-miR-139-5p
- hsa-miR-200b-3p
- hsa-miR-200c-3p
- hsa-miR-224-5p
- hsa-miR-27a-3p
- hsa-miR-3134
- hsa-miR-3143
- hsa-miR-365a-3p
- hsa-miR-429
- hsa-miR-4698
- hsa-miR-543
- hsa-miR-642b-5p
- hsa-miR-6512-5p
- hsa-miR-7109-3p

microRNA set: CD209 (DC-SIGN) signaling
